# ICD10:H31

Organism: Homo sapiens
Source: DISEASES (Jensen lab), knowledge channel; confidence from 1 to 5

Genes annotated directly (2):
- CHM (CHM Rab escort protein): confidence 5, MedlinePlus
- OAT (ornithine aminotransferase): confidence 5, MedlinePlus
